GO term: 5-formyluracil DNA N-glycosylase activity
Species: Candidozyma auris
Database: Gene Ontology annotations
Description: Catalysis of the removal of 5-formyluracil bases by cleaving the N-C1' glycosidic bond between the oxidized pyrimidine and the deoxyribose sugar.
Identifier: GO:0034042
Synonyms: 5-foU DNA N-glycosylase activity
Parent terms: is a oxidized pyrimidine nucleobase lesion DNA N-glycosylase activity
Aspect: molecular function
Evidence codes: IEA electronic annotation

Genes annotated directly (1):
- B9J08_002890: enables, IEA
